Organism: Homo sapiens
Source: Enrichr library CellMarker Augmented 2021
Set type: marker genes of a cell type
Resource: http://biocc.hrbmu.edu.cn/CellMarker/

Genes (102):
AIF1 ALOX5AP AOAH APOBR ARHGAP25 ARHGAP30 ARHGAP9 BCL2A1 BIN2 BTK C1orf162 C3AR1 CCL3 CCL4 CCL4L2 CCR1 CCR5 CD14 CD300A CD300C CD300LB CD300LF CD48 CD52 CD53
CD83 CD84 CD86 CLEC4A CSF2RB CTSS CYBB CYTH4 CYTIP DOK2 DPEP2 EVI2B FCER1G FCGR2B FCGR3A FGD2 FGR GMFG GPR183 GPR65 HAVCR2 HCK HCLS1 HCST HK3
HLA-DRA IKZF1 IL10RA IL2RG IRF8 ITGAL ITGAM ITGAX ITGB2 JAML LAPTM5 LCP2 LILRB1 LILRB2 LSP1 LY86 MNDA MPEG1 MS4A14 MS4A7 MYO1F MYO1G NCF1 NCF1B NCF1C
NCF2 NCF4 NCKAP1L OSM PARVG PIK3R5 PILRA PLEK PTPRC RNASE6 SAMSN1 SASH3 SIGLEC7 SIGLEC9 SLA SLAMF1 SNX20 SPI1 TAGAP TIPE2 TLR8 TNFRSF1B TNFSF8 TYROBP VNN2
WAS WDFY4

Set: Dendritic cell:Placenta
